# angioedema, hereditary, 4

Organism: Homo sapiens
Source: GenCC gene-disease validity submissions

Genes (1):
- PLG (plasminogen): strong (autosomal dominant, Labcorp Genetics (formerly Invitae)) PMID:28795768 PMID:29548426; strong (autosomal dominant, PanelApp Australia) PMID:9242524 PMID:10233898

Identifier: MONDO:0025712
